# amino acid import across plasma membrane (GO:0089718)

Organism: Mus musculus
Source: miEAA, GO Annotations indirect mature

microRNAs (48):
mmu-miR-26b-5p, mmu-miR-466f-3p, mmu-miR-541-5p, mmu-miR-1896, mmu-miR-1198-5p, mmu-miR-466d-5p, mmu-miR-9-5p, mmu-miR-324-3p, mmu-miR-136-5p, mmu-miR-5101, mmu-miR-3085-3p, mmu-miR-129-1-3p, mmu-miR-297a-5p, mmu-miR-28b, mmu-miR-466q, mmu-miR-19b-3p, mmu-miR-3064-5p, mmu-miR-28c, mmu-miR-3470a, mmu-miR-340-5p, mmu-miR-466e-5p, mmu-miR-5133, mmu-miR-466k, mmu-miR-467f, mmu-miR-296-5p,
mmu-miR-26a-5p, mmu-miR-297b-5p, mmu-miR-149-5p, mmu-miR-17-5p, mmu-miR-3110-3p, mmu-miR-466l-5p, mmu-miR-297c-5p, mmu-miR-122-5p, mmu-miR-511-3p, mmu-miR-466i-5p, mmu-miR-669c-3p, mmu-miR-466p-5p, mmu-miR-1187, mmu-miR-488-5p, mmu-miR-509-5p, mmu-miR-30e-5p, mmu-miR-129-2-3p, mmu-miR-466a-5p, mmu-miR-694, mmu-miR-675-3p, mmu-miR-377-3p, mmu-miR-24-3p, mmu-miR-425-5p
